GO term: piRNA processing
Species: Arabidopsis thaliana
Database: Gene Ontology annotations
Description: A process leading to the generation of a functional piRNA. piRNAs (Piwi-associated RNAs) are a class of 24- to 30-nucleotide RNAs derived from repeat or complex DNA sequence elements and processed by a Dicer-independent mechanism.
Identifier: GO:0034587
Synonyms: piRNA biogenesis; PIWI-associated RNA biogenesis; PIWI-associated RNA processing
Parent terms: is a regulatory ncRNA processing
Aspect: biological process
Evidence codes: IBA biological aspect of ancestor

Genes annotated directly (2):
- AT4G20920 (double-stranded RNA-binding domain (DsRBD)-containing protein): involved in, IBA
- HEN1 (double-stranded RNA binding protein-related / DsRBD protein-like protein): involved in, IBA
